chromatin DNA binding
Xenopus laevis, Gene Ontology annotations

Binding to DNA that is assembled into chromatin.

Identifier: GO:0031490
Parent terms: is a DNA binding; is a chromatin binding
Child terms with annotated genes: nucleosomal DNA binding (6)
Aspect: molecular function
Evidence codes: IEA electronic annotation; IMP mutant phenotype; ISS sequence or structural similarity

Genes annotated directly (4):
- macroh2a1.L (macroH2A.1 histoneL homeolog): enables, IEA
- macroh2a2.L (macroH2A.2 histone L homeolog): enables, IEA
- macroh2a2.S (macroH2A.2 histone S homeolog): enables, IEA
- cdt1.L (chromatin licensing and DNA replication factor 1 L homeolog): enables, IMP PMID:16949367

Genes annotated directly: enables, ISS (5):
- zic2.L (Zic family member 2 L homeolog)
- dhx9.L (DEAH-box helicase 9 L homeolog)
- foxo3.L (forkhead box O3 L homeolog)
- insm1.L (insulinoma associated 1 L homeolog)
- zic2.S (Zic family member 2 S homeolog)

Further genes annotated to more specific terms (6):
- hmgn3.S (high mobility group nucleosomal binding domain 3 S homeolog)
- hmgn2.S (high mobility group nucleosomal binding domain 2 S homeolog)
- hmgn1.S (high mobility group nucleosome binding domain 1 S homeolog)
- hmgn3.L (high mobility group nucleosomal binding domain 3 L homeolog)
- hmgn1.L (high mobility group nucleosome binding domain 1 L homeolog)
- hmgn2.L (high mobility group nucleosomal binding domain 2 L homeolog)
